Gene list: tanespimycin
Species: Homo sapiens
Database: Harmonizome dataset CTD Gene-Chemical Interactions
Description: A 19-membered macrocyle comprising geldanamycin with its 17-methoxy substituent replaced by an allylamino group. It is a potent inhibitor of heat shock protein 90 (Hsp90). A less toxic analogue than geldanamycin, it induces apoptosis and displays antitumor effects. (Chemical Entities of Biological Interest Ontology, CHEBI_64153)
Link: http://ctdbase.org/detail.go?type=chem&acc=C112765
Set type: chemical
Association: gene-chemical associations by manual literature curation
Measurement: association by literature curation

Genes (47):
AKT1, ALB, ALK, APAF1, AR, BCL2, BCL2L1, CASP3, CASP8, CASP9, CCND1, CDC25C, CDK1, CDK4, CDK8, COMMD1, CYP3A5, EGFR, ERBB2, FGFR3, FLT3, GSK3B, HIF1A, HSF1, HSP90AA1,
HSPA1A, HSPA4, HSPA5, HSPD1, KIT, MAPK1, MAPK3, MCL1, MDM2, MMP2, MMP9, NFKBIA, NQO1, PGR, RAF1, RB1, RPS6, SOD2, TNFSF10, TP53, TYMS, XIAP
